Relations of Homo sapiens PLEKHS1 in MSigDB transcription factor motif sets, through Pathway Commons

PLEKHS1 has its expression controlled by CEBPA; ETS2; ETV4; FOXO4; SRY.